Organism: Rattus norvegicus
Source: Alliance of Genome Resources disease annotations
Evidence codes: IEA electronic annotation

Associated genes (1):
- Clrn1 (clarin 1): implicated via orthology, IEA based on CLRN1 (Hsa), Clrn1 (Mmu), clrn1 (Dre)

Disease: Usher syndrome type 3A
An Usher syndrome type 3 that has material basis in homozygous or compound heterozygous mutation in the CLRN1 gene on chromosome 3q25.
Identifier: DOID:0110841
Synonyms: USH3A; Usher syndrome type IIIA
Parent terms: is a Usher syndrome type 3
